# CAGUGCA

Organism: Rattus norvegicus
Source: miEAA, miRBase Seed family mature

microRNAs (3):
rno-miR-148a-3p, rno-miR-152-3p, rno-miR-148b-3p
